Organism: Homo sapiens
Source: Enrichr library DisGeNET
Set type: genes associated with a disease
Resource: https://www.disgenet.org

Genes (15):
ABL1, ACE, ADA, ADAR, ANPEP, CHAF1A, COL18A1, CTR9, DVL1P1, ELP1, PAX3, PIK3R4, RAB3GAP2, SASH1, TOR1A

Gene set: Symmetrical dyschromatosis of extremities
